# Cataract

Organism: Homo sapiens
Source: Enrichr library PhenGenI Association 2021
Set type: genes mapped to variants associated with a trait
Resource: https://www.ncbi.nlm.nih.gov/gap/phegeni

Genes (12):
- ACSS3 (acyl-CoA synthetase short chain family member 3)
- CCDC102A (coiled-coil domain containing 102A)
- CMIP (c-Maf inducing protein)
- GOT2P1 (GOT2 pseudogene 1)
- LOC101927616
- MIR4422 (microRNA 4422)
- MIR4720 (microRNA 4720)
- MN1 (MN1 proto-oncogene, transcriptional regulator)
- PGAP4 (post-GPI attachment to proteins GalNAc transferase 4)
- PPARD (peroxisome proliferator activated receptor delta)
- RPL15P22 (ribosomal protein L15 pseudogene 22)
- TMEM246-AS1 (TMEM246 antisense RNA 1)
